Organism: Homo sapiens
Source: Probes & Drugs

Targets (7):
- ALDH1A1 (aldehyde dehydrogenase 1 family member A1): biochemical pActivity 4.6
- PSMD14 (proteasome 26S subunit, non-ATPase 14): biochemical pActivity 4.86
- HSD17B10 (hydroxysteroid 17-beta dehydrogenase 10): biochemical pActivity 4.6
- MAPT (microtubule associated protein tau): biochemical pActivity 4.68
- F2 (coagulation factor II, thrombin): biochemical pActivity 4.49
- KDM4E (lysine demethylase 4E): biochemical pActivity 4.85
- HPGD (15-hydroxyprostaglandin dehydrogenase): biochemical pActivity 4.45

Compound: WAY-632416
